Organism: Homo sapiens
Source: Probes & Drugs

Targets (14):
- FBXO3 (F-box protein 3): biochemical pActivity 6.3
- DNAB: biochemical pActivity 4.43
- KMT2A (lysine methyltransferase 2A): biochemical pActivity 4.5
- TDP2 (tyrosyl-DNA phosphodiesterase 2): biochemical pActivity 5.11
- POLB (DNA polymerase beta): biochemical pActivity 4.25
- MAPT (microtubule associated protein tau): biochemical pActivity 4.8
- DYRK1A (dual specificity tyrosine phosphorylation regulated kinase 1A): biochemical pActivity 5.68
- LMNA (lamin A/C): biochemical pActivity 4.95
- CASP6 (caspase 6): biochemical pActivity 5.25
- RAD52 (RAD52 DNA repair protein): biochemical pActivity 5.93
- AMPC: biochemical pActivity 5.35
- RORC (RAR related orphan receptor C): biochemical pActivity 4.68
- RAD51 (RAD51 recombinase): biochemical pActivity 6.02
- KDM4E (lysine demethylase 4E): biochemical pActivity 4.5

Compound: NSC251699
